Organism: Drosophila melanogaster
Source: Alliance of Genome Resources disease annotations
Evidence codes: IEA electronic annotation

Associated genes (7):
- Polr3K (RNA polymerase III subunit K): implicated via orthology, IEA based on RPC11 (Sce)
- ifc (infertile crescent): implicated via orthology, IEA based on degs1 (Dre)
- Polr1C (RNA polymerase I and III subunit C): implicated via orthology, IEA based on RPC40 (Sce)
- Polr3A (RNA polymerase III subunit A): implicated via orthology, IEA based on RPO31 (Sce)
- CG1572 (uncharacterized protein): implicated via orthology, IEA based on MAL (Hsa)
- Polr1A (RNA polymerase I subunit A): implicated via orthology, IEA based on POLR1A (Hsa)
- Polr3B (RNA polymerase III subunit B): implicated via orthology, IEA based on RET1 (Sce)

Further genes annotated to more specific terms (20):
- AIMP1 (aaRS-interacting multifunctional protein 1)
- AIMP2 (aaRS-interacting multifunctional protein 2)
- ArgRS (Arginyl-tRNA synthetase)
- betaTub56D (beta-Tubulin at 56D)
- CG13926 (uncharacterized protein)
- CG4301 (uncharacterized protein)
- CG9981 (uncharacterized protein)
- GluProRS (Glutamyl-prolyl-tRNA synthetase)
- Hsp60A (Heat shock protein 60A)
- Hsp60B (Heat shock protein 60B)
- Hsp60C (Heat shock protein 60C)
- Hsp60D (Heat shock protein 60D)
- Hyccin (hyccin)
- M6 (M6)
- P5cr-2 (Pyrroline-5-carboxylate reductase-like 2)
- RNF220 (ring finger protein 220)
- sll (slalom)
- Tmem63 (Transmembrane protein 63)
- Ufm1 (Ubiquitin-fold modifier 1)
- Vps11 (Vacuolar protein sorting 11)

Disease: hypomyelinating leukodystrophy
A leukodystrophy characterized by improper formation of the myelin sheath in the central nervous system resulting in T2 hyperintensity and variable T1 signal on magnetic resonance imaging.
Identifier: DOID:0060786
Synonyms: HLD
Parent terms: is a leukodystrophy; is a Hereditary Central Nervous System Demyelinating Diseases
Child terms with annotated genes: hypomyelinating leukodystrophy 10 (1); hypomyelinating leukodystrophy 4 (4); hypomyelinating leukodystrophy 3 (1); hypomyelinating leukodystrophy 9 (1); hypomyelinating leukodystrophy 11 (1); hypomyelinating leukodystrophy 5 (1); hypomyelinating leukodystrophy 7 (1); hypomyelinating leukodystrophy 13 (1); hypomyelinating leukodystrophy 12 (1); hypomyelinating leukodystrophy 8 (1); hypomyelinating leukodystrophy 6 (1); hypomyelinating leukodystrophy 23 (1); hypomyelinating leukodystrophy 15 (1); hypomyelinating leukodystrophy 18 (1); hypomyelinating leukodystrophy 19 (1); hypomyelinating leukodystrophy 26 (1); hypomyelinating leukodystrophy 17 (1); hypomyelinating leukodystrophy 24 (2); hypomyelinating leukodystrophy 21 (1); hypomyelinating leukodystrophy 14 (1); Pelizaeus-Merzbacher disease (1)
